Organism: Homo sapiens
Source: Harmonizome dataset DisGeNET Gene-Disease Associations
Set type: disease
Association: gene-disease associations curated from genetic association studies
Measurement: genetic association by data aggregation from genome-wide association and other genetic association studies

Genes (481):
ARG2 ACE SQLE PTBP1 CHRNA5 NFE2L2 OLR1 GHR FLNA EGFR DPP4 DGAT1 TNXB ABCA1 SI IL2 ACSS2 SCAP ROS1 LPL WASF1 UTS2 ST8SIA4 SLC10A2 NOX1
ABCG5 G6PC3 BCHE AFP LRP6 GPD1 DLL4 NUP62 PCSK9 APOM REN HSPA5 LIPC ITGAL SLC5A2 APOA4 MFAP1 SETX PIK3CA PON2 KLHL1 NR4A3 INTU ALB SNCA
PLA2G15 PRL CHIA SLCO1B1 STK25 NR0B2 LEP CNBP AKAP10 CETP SCARB1 GNAQ LPIN1 COMT EDNRA APOE HNF1A CYP51A1 GPR42 TLR4 NR3C2 PPP1R17 STAP1 ATG7 YWHAZ
CES1 UCP1 DDIT4 KLK3 RHOA SFTPD SELE NEFH CAPN10 TYRP1 ESRRB GFAP SLCO6A1 ACACA FABP2 DECR1 IKBKB DHCR7 TDP1 ESRRA SNCAIP CXCR6 PRKAR1A TBPL1 GCG
VCAM1 APOD LIPA BECN1 VMA12 RSPO1 CYP3A4 OSBPL2 CYP4F2 ABCB7 TNFRSF10B GPER1 SPG21 ALPL INSR APOC3 LEPR NR1H3 TFRC GSTK1 DAB2 PLA2G1B NLRP3 GFOD2 SPG7
ABCC2 PDX1 COG2 DEAF1 LCT AR MPEG1 ARG1 HMOX1 ATG3 FASN RAB7B SOAT1 SLC15A1 NOS3 RAI1 HSP90AA1 SUCLA2 RBM45 CP KDR EHMT1 GNB3 APRT LPAR6
LOX SIM2 LAT2 CAV3 PTEN APOA2 EDN1 CYP3A5 SOD2 SLC11A2 VEGFA NR1I2 CLEC9A LIPG SREBF1 OCRL PPARA AGT PTPRC BCL2 SELP CXCR2 MAPK3 CXCL12 GNMT
CAMP G6PC1 ITGAX SCD NR1I3 UCP3 FOXO1 SH2B3 ABCG1 TLR2 LPA IL1B RAB7A TRPC6 AGRP TREM1 BACE1 TSPO PIK3CG FLII PTBP2 MGAM APC TJP1 SLC17A5
SACM1L ABCG8 APOF CCL5 TGFB1 CASP9 CHRNA3 LRP2 ACAT2 SCG2 LMNB1 MYLK PHKA2 COPS5 THBS1 MMP1 HSPA1A ACCS CYP7A1 CCK TRIM13 FDFT1 CBS G6PD LMF1
IL37 SIRT6 DSG4 OSCP1 ICAM1 EPHX2 APOBEC1 HPGDS ACP3 ATG12 NOTCH1 FGFR4 SYCE1L ASAH2 IL1RN SRCIN1 CAT BRS3 SPACA9 NOB1 FH LPAR2 ABCG4 TLR9 GABPA
COG4 APOBR CYP2B6 COL3A1 HLA-DRB1 FOXP3 NT5E FGF2 NUP107 ADIPOR1 MYLIP INS CCR2 KHDRBS1 ADPRH VMA22 TNFRSF11B ADRA1A LAMC2 ENHO CYBB LOC102724560 ABCB11 VLDLR IL1A
ACKR3 MEF2A GTF2H1 GPIHBP1 ENAH GGCT VNN1 CD40LG OCLN MME HSPA1B DDHD1 MICA ADAM10 NR1H4 EPHB2 BCL11A CTF1 HDC DCTN4 HMGA2 SOD1 TBC1D9 GLP1R ALOX15B
APP C3 ITGAM IQSEC2 DYRK1B RXFP3 SIRT1 TMSB4X MAPK1 SORT1 XDH UBIAD1 TNFSF14 RARRES2 SOAT2 KRT25 APOB MMRN1 ACSL4 LRP5 LDLR ACLY CHI3L1 ZNF627 ABCC3
ALMS1 ADIPOQ LDLRAP1 MTHFR ARR3 CD36 PCLAF MTTP FGF21 AGER PIK3R5 ACAT1 PLA2G6 APOC2 PIK3CD WASF3 PTPN2 FLT1 CPB2 CLU AMN SLC25A13 SAR1B BMAL1 ABCB1
CXCL8 UGT1A1 HIF1A WASHC5 ANK1 CYP2D6 CD2AP MPI PRKAB1 MTOR INSIG2 STAT3 PLA2G2A CASR MPG CX3CR1 TET2 PON1 NOS2 PHKG2 NR4A1 ABCG2 GAPDH CYBA S100A8
NR3C1 NCF1 LMNA ADPRS PPP4R3B IL23A HDAC9 HP GH1 IL10 RAB9A OR10A4 CAV1 CAPG XPR1 ZGLP1 CASP3 ITIH4 TTPA CD68 SULT1E1 APOA1 CARTPT AGTR1 ID2
SCP2 ITGB2 F3 ANXA2 HBA1 LCAT NPC1 SLC7A7 ADRA2B CCL2 CAST PHC2 NPC2 ATF3 PPIA SSTR4 TRAF6 SQSTM1 APTX AVP BUD13 CRP GJA1 TNF GSR
E2F1 HSPA4 CXADR CSF2 CYP19A1 ANGPTL3 ARTN PSMD9 NOX4 GPT SMPD1 PPARG CLTC TRAF5 LGALS3 SLCO2B1 ESR1 HSPA2 POMC SUMO2 PLA2G7 AGTR2 CHDH IL6 ADA
TNFSF13B PTGES CYP27A1 CABIN1 SERPINE1 NPC1L1 ABO JAG1 ACACB CYP17A1 CAD PYGL LIPH TNFRSF1B MIF CSF1 NPY GDF15 ZPR1 VWF PIK3CB PSEN1 FSHR KLF2 CD40
SREBF2 TREM2 ENG MTNR1B HMGCR COL15A1

Set: Hypercholesterolemia
An increased concentration of cholesterol in the blood. (Human Phenotype Ontology, HP_0003124)
Link: https://www.disgenet.org/browser/0/1/0/C0020443
